Organism: Mus musculus
Source: Alliance of Genome Resources curated wild-type expression
Aspect: anatomical structure

Genes expressed here (33):
- Col12a1 (collagen, type XII, alpha 1): (TS28, western) PMID:8334298
- Ncdn (neurochondrin): (TS28, RNA in situ) PMID:10231559
- Col1a2 (collagen, type I, alpha 2): (TS28, RT-PCR) PMID:12874293; (TS28, western) PMID:20498044; 1 more
- Thbs4 (thrombospondin 4): (TS22, RNA in situ) PMID:9382869; (TS23, RNA in situ) PMID:9382869; 1 more
- P4ha1 (procollagen-proline, 2-oxoglutarate 4-dioxygenase (proline 4-hydroxylase), alpha 1 polypeptide): (TS28, RT-PCR) PMID:41999892
- Col23a1 (collagen, type XXIII, alpha 1): (TS28, RT-PCR) PMID:16728390
- Col24a1 (collagen, type XXIV, alpha 1): (TS28, RT-PCR) PMID:12874293
- Thbs2 (thrombospondin 2): (TS26, RNA in situ) PMID:8400410; (TS28, immunohistochemistry) PMID:9705966
- Kera (keratocan): (TS23, RNA in situ) PMID:34150754; (TS22, RNA in situ) PMID:34150754
- Scx (scleraxis scleraxis bHLH transcription factor): (TS24, RNA in situ) PMID:22328578; (TS20, RNA in situ) PMID:12168674; 2 more
- Runx2 (runt related transcription factor 2): (TS26, RNA in situ) PMID:9182763
- Ssc5d (scavenger receptor cysteine rich family, 5 domains): (TS23, RNA in situ) PMID:34150754; (TS22, RNA in situ) PMID:34150754
- Col3a1 (collagen, type III, alpha 1): (TS28, RT-PCR) PMID:12874293
- P4ha3 (procollagen-proline, 2-oxoglutarate 4-dioxygenase (proline 4-hydroxylase), alpha polypeptide III): (TS28, RT-PCR) PMID:41999892
- Ecm2 (extracellular matrix protein 2, female organ and adipocyte specific): (TS27, immunohistochemistry) PMID:18757743
- Mstn (myostatin): (TS21, RNA in situ) PMID:37047606
- Mkx (mohawk homeobox): (TS28, RT-PCR) PMID:20498044; (TS28, knock-in reporter) PMID:20498044
- Zfp185 (zinc finger protein 185): (TS23, RNA in situ) PMID:34150754; (TS24, RNA in situ) PMID:9268636; 1 more
- Abi3bp (ABI family member 3 binding protein): (TS27, immunohistochemistry) PMID:18757743
- Ehmt2 (euchromatic histone lysine N-methyltransferase 2): (TS26, RNA in situ) PMID:25812847; (TS24, RNA in situ) PMID:25812847
- P4ha2 (procollagen-proline, 2-oxoglutarate 4-dioxygenase (proline 4-hydroxylase), alpha II polypeptide): (TS28, RT-PCR) PMID:41999892
- Col5a1 (collagen, type V, alpha 1): (TS28, RT-PCR) PMID:12874293; (TS28, RT-PCR) PMID:16728390
- Htra3 (HtrA serine peptidase 3): (TS22, RNA in situ) PMID:34150754; (TS23, RNA in situ) PMID:34150754
- Ank (progressive ankylosis): (TS28, RNA in situ) PMID:12056852
- Comp (cartilage oligomeric matrix protein): (TS28, northern) PMID:11052496; (TS28, RT-PCR) PMID:11052496
- Fmod (fibromodulin): (TS23, RNA in situ) PMID:34150754; (TS22, RNA in situ) PMID:34150754
- Col1a1 (collagen, type I, alpha 1): (TS24, RNA in situ) PMID:25812847; (TS26, RNA in situ) PMID:25812847; 1 more
- Zfp449 (zinc finger protein 449): (TS28, RT-PCR) PMID:25546433
- Tnmd (tenomodulin): (TS26, immunohistochemistry) PMID:25812847; (TS23, RNA in situ) PMID:34150754; 4 more
- Htra1 (HtrA serine peptidase 1): (TS22, RNA in situ) PMID:14973287; (TS20, RNA in situ) PMID:14973287; 1 more
- Prdm2 (PR domain containing 2, with ZNF domain): (TS26, RNA in situ) PMID:25812847; (TS24, RNA in situ) PMID:25812847
- Fkbp10 (FK506 binding protein 10): (TS28, knock-in reporter) PMID:24777781
- Ecrg4 (ECRG4 augurin precursor): (TS28, RT-PCR) PMID:21349154

Further genes annotated to more specific terms (27):
Mfap2, Col5a2, Adamts10, Eln, Lox, Tgfb2, Ly6a, Col11a2, Sfrp2, Rspo2, Hmcn1, Hoxc11, Bgn, Lama4, Dcn, Alcam, Dpt, Notch1, Col2a1, Col11a1, Col6a1, Hoxa11, Fbn1, Plin2, Ly6e,
Tnc, Hoxd11

Structure: tendon
Identifier: EMAPA:35854
Parent terms: part of connective tissue
Child terms with annotated genes: diaphragm central tendon (3); limb tendon (38)
